# Precocious puberty

Organism: Homo sapiens
Source: Enrichr library Rare Diseases GeneRIF ARCHS4 Predictions
Set type: genes associated with a disease
Resource: https://www.ncbi.nlm.nih.gov/gene/about-generif

Genes (200):
MAOB, SAA4, CYP2D6, ZHX3, LAMB2, HABP2, CYP2A6, ORM1, ALDH1L1, MXRA7, ABCA6, GYS2, CFHR2, CYP8B1, SERPIND1, UGT2B10, CYP2C18, F9, CTIF, ARHGEF12, F11, EHHADH, C3, PROC, MTND4P20,
RP5-966M1.6, MASP2, C4A, HNF4A, HPR, MST1, AMBP, C6, ABCG5, SERPINA4, ACACB, SERPINC1, KNG1, ALDH4A1, HRG, SERPINF1, GJB1, GBP7, ITIH3, APOA5, F7, GLYAT, OTC, C1orf115, SPTBN1,
FGB, SLC28A1, CYP4A22, ACSM2B, UGT1A4, ADH1B, ACOT12, SLC47A1, BHMT, C4BPA, INHBC, APOH, BAAT, F2, GCKR, CYP2C9, SEC16B, ECHDC2, TSKU, PIPOX, SIK2, GHR, C2, CES1, ENTPD5,
EPAS1, ACO1, HPD, FZD4, HP, HGFAC, ATRN, PLGLB2, UGT2B7, ANG, ALB, ADH1A, ADH4, CFI, ITIH1, MTARC2, SLC39A14, AFM, PCSK6, TMT1A, SLC22A7, CFB, SERPINA5, UGT2B15, MYORG,
HPN, RP4-608O15.3, FTCD, APOC2, SERPINF2, HSD17B6, TMPRSS6, APOC3, ANGPTL3, APOC1, ABCB4, C3P1, SLC22A1, H6PD, NR5A1, FGL1, C1S, PON1, DPYS, TDO2, CDC42BPB, SULT2A1, TNS2, ALDH2, CPB2,
CYP4F2, PC, ADH6, C4B, SLC2A2, POR, AOX1, CFHR5, A1CF, CYP2E1, ABCC6, RDH16, AGXT, RGN, ITIH4, HAO2, C8A, UROC1, AGXT2, CFH, SLC10A1, UGT2B4, TAT, SLC38A3, NR1H4,
F13B, ALDH3A2, ARG1, CFHR1, EPHX1, GLYATL1, MBL2, APCS, ACSS3, FGA, G6PC1, PLG, SERPINA10, SLCO1B1, C8B, FMO5, ASGR1, ASGR2, SLC25A47, MAT1A, BOK, MLXIPL, CYP2C8, SERPING1, ARHGEF10L,
TF, AADAC, APOC4-APOC2, ORM2, GATM, TNS1, VTN, ABCG8, COBLL1, HAO1, BHMT2, ACSM5, AKR1C4, CYP4A11, PAH, HPX, PRODH2, HGD, CPN2, BMPR2, SERPINA1, C5, ACSM2A, FMO3, RBP4
